Gene list: PMC8668154-NIHMS1759313-supplement-4.xlsx-FASTED H4K12bhb Only ISC-TA up-Unnamed 1
Species: Homo sapiens
Database: Enrichr library Rummagene signatures
Study: PMC8668154
Set type: gene sets mined from supplementary tables of open-access papers
Resource: https://rummagene.com/

Labelled up (16):
- ACOT2 (acyl-CoA thioesterase 2)
- RETSAT (retinol saturase)
- SCARB2 (scavenger receptor class B member 2)
- SULT1A2 (sulfotransferase family 1A member 2)
- FBP1 (fructose-bisphosphatase 1)
- UCP2 (uncoupling protein 2)
- ADPRHL1 (ADP-ribosylhydrolase like 1)
- SULT1A3 (sulfotransferase family 1A member 3)
- SULT1A4 (sulfotransferase family 1A member 4)
- SULT1A1 (sulfotransferase family 1A member 1)
- DDHD2 (DDHD domain containing 2)
- C1QTNF4 (C1q and TNF related 4)
- CREB3L3 (cAMP responsive element binding protein 3 like 3)
- PLIN5 (perilipin 5)
- FUT1 (fucosyltransferase 1 (H blood group))
- ACOT1 (acyl-CoA thioesterase 1)
